pulmonary vein hypoplasia
Mus musculus, Mouse Genome Informatics, Mammalian Phenotype annotations of single-gene genotypes

decrease in the number of normal cells in normal arrangement in the pulmonary vein, typically resulting in decreased size

Identifier: MP:0010528
Synonyms: hypoplastic pulmonary vein
Parent terms: is a abnormal pulmonary vein morphology

Genes whose perturbation gives this phenotype (2):
- Crim1 (cysteine rich transmembrane BMP regulator 1): Crim1<em1(IMPC)Wtsi>/Crim1<em1(IMPC)Wtsi>
- Pdgfra (platelet derived growth factor receptor, alpha polypeptide): Pdgfra<tm2Sor>/Pdgfra<tm2Sor> PMID:20071345
